snRNA import into nucleus
Aspergillus nidulans FGSC A4, Gene Ontology annotations

The directed movement of snRNA, small nuclear ribonucleic acid into the nucleus.

Identifier: GO:0061015
Parent terms: is a RNA import into nucleus; is a snRNA transport
Aspect: biological process
Evidence codes: IEA electronic annotation

Genes annotated directly (1):
- ANIA_06591 (importin-alpha export receptor): involved in, IEA
